# Human cosavirus E 3D

Organism: Homo sapiens
Source: Enrichr library Virus-Host PPI P-HIPSTer 2020
Set type: human proteins that interact, or are predicted to interact, with a virus or viral protein
Resource: http://phipster.org/

Genes (28):
- ADRB3 (adrenoceptor beta 3)
- APP (amyloid beta precursor protein)
- BAG3 (BAG cochaperone 3)
- BRCA1 (BRCA1 DNA repair associated)
- CDK2 (cyclin dependent kinase 2)
- CSNK2A1 (casein kinase 2 alpha 1)
- CUL1 (cullin 1)
- CUL3 (cullin 3)
- ELAVL1 (ELAV like RNA binding protein 1)
- ESR1 (estrogen receptor 1)
- GRB2 (growth factor receptor bound protein 2)
- H2AX (H2A.X variant histone)
- H4C1 (H4 clustered histone 1)
- KISS1R (KISS1 receptor)
- NPM1 (nucleophosmin 1)
- PDCD6IP (programmed cell death 6 interacting protein)
- PPP2CA (protein phosphatase 2 catalytic subunit alpha)
- SCAF4 (SR-related CTD associated factor 4)
- SCAF8 (SR-related CTD associated factor 8)
- SDHD (succinate dehydrogenase complex subunit D)
- SKP1 (S-phase kinase associated protein 1)
- STAT1 (signal transducer and activator of transcription 1)
- STAT3 (signal transducer and activator of transcription 3)
- SUMO2 (small ubiquitin like modifier 2)
- TP53 (tumor protein p53)
- UBC (ubiquitin C)
- YWHAG (tyrosine 3-monooxygenase/tryptophan 5-monooxygenase activation protein gamma)
- YWHAZ (tyrosine 3-monooxygenase/tryptophan 5-monooxygenase activation protein zeta)
